# positive regulation of heart growth

Organism: Homo sapiens
Source: Harmonizome dataset GO Biological Process Annotations 2015
Set type: biological process

Any process that increases the rate or extent of heart growth. Heart growth is the increase in size or mass of the heart. (Gene Ontology, GO_0060421)

Genes (24):
- TBX5 (T-box transcription factor 5)
- FGFR2 (fibroblast growth factor receptor 2)
- FGF2 (fibroblast growth factor 2)
- WT1 (WT1 transcription factor)
- CCNB1 (cyclin B1)
- FGFR1 (fibroblast growth factor receptor 1)
- GATA4 (GATA binding protein 4)
- NOTCH1 (notch receptor 1)
- MEF2C (myocyte enhancer factor 2C)
- HEY2 (hes related family bHLH transcription factor with YRPW motif 2)
- AKAP6 (A-kinase anchoring protein 6)
- GATA6 (GATA binding protein 6)
- ACACB (acetyl-CoA carboxylase beta)
- CDK1 (cyclin dependent kinase 1)
- BMP10 (bone morphogenetic protein 10)
- PROX1 (prospero homeobox 1)
- WNT2 (Wnt family member 2)
- BASP1 (brain abundant membrane attached signal protein 1)
- ERBB4 (erb-b2 receptor tyrosine kinase 4)
- RBPJ (recombination signal binding protein for immunoglobulin kappa J region)
- FGF9 (fibroblast growth factor 9)
- TBX20 (T-box transcription factor 20)
- ADRB1 (adrenoceptor beta 1)
- TBX2 (T-box transcription factor 2)

Link: http://amigo.geneontology.org/amigo/term/GO:0060421
